Gene list: establishment or maintenance of polarity of larval imaginal disc epithelium (GO:0016336)
Species: Drosophila melanogaster
Database: FlyEnrichr library GO Biological Process GeneRIF Predicted zscore
Set type: genes predicted for the term from their co-expression with genes already linked to it

Genes (44):
Wnt5, wde, Pc, Utx, EcR, zld, Gug, grh, Tnks, N, CtBP, PlexB, Psi, jing, emc, DCP2, sdk, ed, seq, chn, shg, RhoGAPp190, Inx2, fz, gukh,
Delta, pyd, mirr, dlp, trn, noc, stau, ths, brat, ewg, rump, AGO1, Sxl, fz2, Eph, S, pon, TBPH, numb
